# histone H3K4 methyltransferase activity

Organism: Canis lupus familiaris
Source: Gene Ontology annotations
Aspect: molecular function
Evidence codes: IBA biological aspect of ancestor; IEA electronic annotation

Catalysis of the reaction: S-adenosyl-L-methionine + histone H3 L-lysine (position 4) = S-adenosyl-L-homocysteine + histone H3 N6-methyl-L-lysine (position 4). This reaction is the addition of up to three methyl groups to the lysine residue at position 4 of the histone H3 protein.

Genes annotated directly (3):
- ASH1L (ASH1 like histone lysine methyltransferase): enables, IBA; IEA
- SETBP1 (SET binding protein 1): enables, IBA; IEA
- SETD4 (SET domain containing 4): enables, IBA; IEA

Genes annotated directly: enables, IEA; IBA (4):
- KMT2A (lysine methyltransferase 2A)
- KMT2B (lysine methyltransferase 2B)
- SETD1A (SET domain containing 1A, histone lysine methyltransferase)
- SMYD1 (SET and MYND domain containing 1)

Genes annotated directly: enables, IEA (7):
- A0A8I3NED1
- KMT2D (lysine methyltransferase 2D)
- LOC100686099 (zinc finger protein 84)
- NSD3 (nuclear receptor binding SET domain protein 3)
- SETD1B (SET domain containing 1B, histone lysine methyltransferase)
- SETD3 (SET domain containing 3, actin N3(tau)-histidine methyltransferase)
- ZNF467 (zinc finger protein 467)

Further genes annotated to more specific terms (3):
- SMYD2 (SET and MYND domain containing 2)
- SETD7 (SET domain containing 7, histone lysine methyltransferase)
- SMYD3 (SET and MYND domain containing 3)

Identifier: GO:0042800
Synonyms: histone H3 lysine 4-specific methyltransferase activity; histone H3K4 methylase activity; histone lysine N-methyltransferase activity (H3-K4 specific); histone methylase activity (H3-K4 specific); histone methyltransferase activity (H3-K4 specific); histone-H3K4 methyltransferase activity
Parent terms: is a protein-lysine N-methyltransferase activity; is a histone H3 methyltransferase activity
Child terms with annotated genes: histone H3K4 monomethyltransferase activity (7); histone H3K4 dimethyltransferase activity (1); histone H3K4 trimethyltransferase activity (4)
